Organism: Homo sapiens
Source: Enrichr library Jensen TISSUES
Set type: genes or proteins expressed in a tissue or cell type
Resource: http://tissues.jensenlab.org/

Genes (15):
EGFR, NES, TP53, KANSL2, STAT3, MET, PTEN, ADGRD1, VEGFA, PROM1, AKT1, SOX2, MGMT, MELK, CASP3

Gene list: Gbm_cell
